Organism: Homo sapiens
Source: DisGeNET, all sources
Class: Disease or Syndrome

Score 0.3 or more (93):
ACO1, ACTB, AGER, AK4, ATP1A3, ATP6V1B2, BMP4, BMP6, CALCA, RUNX2, CHI3L1, CLU, CLIC1, COL1A2, COL2A1, COL6A2, COMP, CTSD, CTSK, AKR1C1, AKR1C2, DDX3X, DPEP1, DPYSL2, EEF2,
ENO1, ESD, ETFA, FRZB, FTL, GAPDH, GLS, CXCL2, HADHA, IDH2, IDH3A, IL1B, LTBP3, SMAD3, MATN3, MSN, NDUFV1, NDUFS8, NME2, OPA1, PDHA1, PLCD1, PLOD2, PLS3, POU3F3,
PPARG, PPP2R1A, PSMB1, RAN, S100A4, CXCL6, SDCBP, SDHA, SGCG, SLC2A1, SOD2, TGFB1, TGM2, TXNRD1, VDAC2, EZR, VIM, TFPI2, GDF5, MYH13, FGF18, ALDH1A2, SCRN1, MVP, TNFSF15,
PDCD6IP, EDIL3, TRAP1, ADGRG2, ACAA2, SEC23A, P3H3, YWHAQ, IMMT, TRIM2, CLIC4, HIBCH, DAPP1, ASPN, RCN3, TRPV4, ISOC2, GSTK1

Score below 0.1, mostly text-mined (3):
- GABPA (GA binding protein transcription factor subunit alpha)
- NFE2L2 (NFE2 like bZIP transcription factor 2)
- TXNRD2 (thioredoxin reductase 2)

Disease: Osteoarthrosis Deformans
UMLS: C0086743
